Organism: Homo sapiens
Source: MSigDB 2026.2.Hs, Human Phenotype Ontology

Members (137):
- AEBP1 (AE binding protein 1)
- AFF3 (ALF transcription elongation factor 3)
- ALPL (alkaline phosphatase, biomineralization associated)
- ANK1 (ankyrin 1)
- ARID1B (AT-rich interaction domain 1B)
- ASXL1 (ASXL transcriptional regulator 1)
- ATIC (5-aminoimidazole-4-carboxamide ribonucleotide formyltransferase/IMP cyclohydrolase)
- B3GLCT (beta 3-glucosyltransferase)
- B9D2 (B9 domain containing 2)
- BAP1 (BRCA1 associated deubiquitinase 1)
- BAZ1B (bromodomain adjacent to zinc finger domain 1B)
- BICD2 (BICD cargo adaptor 2)
- BRPF1 (bromodomain and PHD finger containing 1)
- BUD23 (BUD23 rRNA methyltransferase and ribosome maturation factor)
- CAMK2G (calcium/calmodulin dependent protein kinase II gamma)
- CAPN15 (calpain 15)
- CAPRIN1 (cell cycle associated protein 1)
- CD96 (CD96 molecule)
- CDK10 (cyclin dependent kinase 10)
- CLIP2 (CAP-Gly domain containing linker protein 2)
- COL25A1 (collagen type XXV alpha 1 chain)
- COLEC10 (collectin subfamily member 10)
- COX7B (cytochrome c oxidase subunit 7B)
- CPLX1 (complexin 1)
- CTBP1 (C-terminal binding protein 1)
- CTCF (CCCTC-binding factor)
- DCHS1 (dachsous cadherin-related 1)
- DEAF1 (DEAF1 transcription factor)
- DHCR7 (7-dehydrocholesterol reductase)
- DHPS (deoxyhypusine synthase)
- DICER1 (dicer 1, ribonuclease III)
- DNAJC30 (DnaJ heat shock protein family (Hsp40) member C30)
- DONSON (DNA replication fork stabilization factor DONSON)
- DPAGT1 (dolichyl-phosphate N-acetylglucosaminephosphotransferase 1)
- DVL1 (dishevelled segment polarity protein 1)
- DVL3 (dishevelled segment polarity protein 3)
- DYRK1A (dual specificity tyrosine phosphorylation regulated kinase 1A)
- EBP (EBP cholestenol delta-isomerase)
- EIF4H (eukaryotic translation initiation factor 4H)
- ELN (elastin)
- EPHB4 (EPH receptor B4)
- ERGIC1 (endoplasmic reticulum-golgi intermediate compartment 1)
- ERI1 (exoribonuclease 1)
- EXTL3 (exostosin like glycosyltransferase 3)
- FANCF (FA complementation group F)
- FAT4 (FAT atypical cadherin 4)
- FDXR (ferredoxin reductase)
- FGFRL1 (fibroblast growth factor receptor like 1)
- FKBP6 (FKBP prolyl isomerase family member 6 (inactive))
- FRYL (FRY like transcription coactivator)
- FUZ (fuzzy planar cell polarity protein)
- FZD2 (frizzled class receptor 2)
- GNB2 (G protein subunit beta 2)
- GRB10 (growth factor receptor bound protein 10)
- GTF2I (general transcription factor IIi)
- GTF2IRD1 (GTF2I repeat domain containing 1)
- GTF2IRD2 (GTF2I repeat domain containing 2)
- H4C5 (H4 clustered histone 5)
- HCCS (holocytochrome c synthase)
- HIC1 (HIC ZBTB transcriptional repressor 1)
- HIVEP2 (HIVEP zinc finger 2)
- HNRNPK (heterogeneous nuclear ribonucleoprotein K)
- HOXA13 (homeobox A13)
- KANSL1 (KAT8 regulatory NSL complex subunit 1)
- KCNK9 (potassium two pore domain channel subfamily K member 9)
- KDM6A (lysine demethylase 6A)
- KDM6B (lysine demethylase 6B)
- KIF15 (kinesin family member 15)
- KMT2A (lysine methyltransferase 2A)
- KMT2D (lysine methyltransferase 2D)
- LETM1 (leucine zipper and EF-hand containing transmembrane protein 1)
- LIFR (LIF receptor subunit alpha)
- LIMK1 (LIM domain kinase 1)
- LRRC7 (leucine rich repeat containing 7)
- MAN2C1 (mannosidase alpha class 2C member 1)
- MASP1 (MBL associated serine protease 1)
- MED12 (mediator complex subunit 12)
- MED16 (mediator complex subunit 16)
- METTL27 (methyltransferase like 27)
- MSL2 (MSL complex subunit 2)
- NADSYN1 (NAD synthetase 1)
- NCAPG2 (non-SMC condensin II complex subunit G2)
- NCF1 (neutrophil cytosolic factor 1)
- NDUFB11 (NADH:ubiquinone oxidoreductase subunit B11)
- NELFA (negative elongation factor complex member A)
- NSD2 (nuclear receptor binding SET domain protein 2)
- NXN (nucleoredoxin)
- ODC1 (ornithine decarboxylase 1)
- OTUD6B (OTU deubiquitinase 6B)
- PAFAH1B1 (platelet activating factor acetylhydrolase 1b regulatory subunit 1)
- PIGG (phosphatidylinositol glycan anchor biosynthesis class G (EMM blood group))
- POLA1 (DNA polymerase alpha 1, catalytic subunit)
- PRMT7 (protein arginine methyltransferase 7)
- PRR12 (proline rich 12)
- PSMD12 (proteasome 26S subunit, non-ATPase 12)
- PTBP1 (polypyrimidine tract binding protein 1)
- RAB23 (RAB23, member RAS oncogene family)
- RFC2 (replication factor C subunit 2)
- RMRP (RNA component of mitochondrial RNA processing endoribonuclease)
- RNU4-2 (RNA, U4 small nuclear 2)
- RNU5B-1 (RNA, U5B small nuclear 1)
- ROR2 (ROR family WNT receptor 2)
- RPL10 (ribosomal protein L10)
- SCARF2 (scavenger receptor class F member 2)
- SCYL2 (SCY1 like pseudokinase 2)
- SETD5 (SET domain containing 5)
- SHANK3 (SH3 and multiple ankyrin repeat domains 3)
- SLC6A1 (solute carrier family 6 member 1)
- SLC6A11 (solute carrier family 6 member 11)
- SMAD4 (SMAD family member 4)
- SMC5 (structural maintenance of chromosomes 5)
- SMG9 (SMG9 nonsense mediated mRNA decay factor)
- SMOC1 (SPARC related modular calcium binding 1)
- SOX9 (SRY-box transcription factor 9)
- SPOP (speckle type BTB/POZ protein)
- STX1A (syntaxin 1A)
- SUGCT (succinyl-CoA:glutarate-CoA transferase)
- TAF1 (TATA-box binding protein associated factor 1)
- TBL2 (transducin beta like 2)
- TBX4 (T-box transcription factor 4)
- TBX5 (T-box transcription factor 5)
- TBXT (T-box transcription factor T)
- TCF4 (transcription factor 4)
- TM2D3 (TM2 domain containing 3)
- TMCO1 (transmembrane and coiled-coil domains 1)
- TMEM270 (transmembrane protein 270)
- TOP2B (DNA topoisomerase II beta)
- USP9X (ubiquitin specific peptidase 9 X-linked)
- VANGL1 (VANGL planar cell polarity protein 1)
- VANGL2 (VANGL planar cell polarity protein 2)
- VPS37D (VPS37D subunit of ESCRT-I)
- WLS (Wnt ligand secretion mediator)
- WNK3 (WNK lysine deficient protein kinase 3)
- WNT5A (Wnt family member 5A)
- YWHAE (tyrosine 3-monooxygenase/tryptophan 5-monooxygenase activation protein epsilon)
- ZIC3 (Zic family zinc finger 3)
- ZNF699 (zinc finger protein 699)

Set: HP_SKIN_DIMPLE
Skin dimple. Skin dimples are cutaneous indentations that are the result of tethering of the skin to underlying structures (bone) causing an indentation. [https://orcid.org/0000-0002-0736-9199]
Exact source: HP:0010781
